# NKX2-5

Organism: Homo sapiens
Source: Harmonizome dataset JASPAR Predicted Transcription Factor Targets
Set type: transcription factor
Association: target gene-transcription factor associations predicted using known transcription factor binding site motifs
Measurement: association by computational motif search

NK2 homeobox 5. This gene encodes a homeobox-containing transcription factor. This transcription factor functions in heart formation and development. Mutations in this gene cause atrial septal defect with atrioventricular conduction defect, and also tetralogy of Fallot, which are both heart malformation diseases. Mutations in this gene can also cause congenital hypothyroidism non-goitrous type 5, a non-autoimmune condition. Alternative splicing results in multiple transcript variants. [provided by RefSeq, Oct 2009] (NCBI Entrez Gene Database, 1482)

Genes (401):
ABCC9, ABR, ACP5, ACSL4, ACVR1B, ADAM10, ADGRL4, ADRA1A, AKAP8, AMDHD1, ANKRD54, ANKRD55, ANKS1B, APCDD1, APOBEC2, ARAP2, ARIH1, ARL10, ARMC8, ART1, ASB4, ASH2L, ASIC4, ATOSB, ATP10D,
ATP6V0A2, AZGP1, B3GALT2, BET1, BPHL, BRINP3, BRPF3, BRWD3, BTN1A1, C10orf90, C1QB, C2CD2L, C9orf72, C9orf85, CACYBP, CADPS, CANX, CAPNS2, CARS1, CCDC15, CCDC32, CCDC50, CCL11, CCL28, CCN2,
CCNYL1, CD34, CDC34, CDC42SE2, CDH6, CDK17, CDX2, CENPS, CFAP47, CFAP69, CFH, CFL2, CHL1, CHP1, CISD1, CLCC1, CLCNKA, CLEC2L, CNTF, COL15A1, COP1, CORO2B, COX14, CPLANE1, CS,
CSN3, CTSK, CWC27, CYP2C9, CYP4F3, CYTH3, DDX52, DEK, DENND5A, DHDH, DHX57, DNAAF9, DNMBP, DNPEP, DPP6, ELAVL1, ELL3, ELOVL5, ENDOV, EPHA4, EPYC, ERCC6L, ETNPPL, EVL, F8,
FADS1, FAM3A, FAM53A, FBXL17, FBXO15, FBXO6, FGF10, FGFBP3, FILIP1L, FN1, FOXP1, FPGT, GABRB2, GABRQ, GALNT14, GALNT4, GAS2L2, GAST, GFI1B, GHITM, GLRX3, GPATCH2L, GPC3, GPR149, GPR19,
GUCA1A, GUCA2B, H1-5, HAAO, HECTD2, HELQ, HEY2, HHIP, HIF1A, HMG20B, HOXA6, HSP90AA1, HSPH1, HUNK, HYAL3, ICOSLG, IFI44L, IFNGR1, IL17C, ILDR1, INAVA, INTS1, INTS9, IP6K2, ISOC1,
ITFG1, JADE2, KANK3, KBTBD7, KCNH8, KCNK6, KCNN2, KIAA1328, KIDINS220, KIF4A, KLB, KLF14, KLHL15, KLHL25, KRR1, KRT9, KRTAP3-3, LAMP1, LCLAT1, LCORL, LEPROTL1, LGALS9, LOC101928761, LPAR2, LRIG1,
LRRC41, LRRC56, LRRTM1, LRTOMT, LSM4, LTF, LY6E, MAB21L3, MAGED2, MAK, MAP3K9, MASP1, ME1, MED13, METTL15, METTL27, MFSD1, MGAT1, MGMT, MICAL2, MIGA1, MIR218-1, MIR331, MIR599, MIR7-1,
MIR873, MIR875, MLH1, MLKL, MOB3B, MRFAP1, MRPL32, MRPL42, MRPS18B, MRPS21, MRTFB, MTARC1, MYB, MYBL1, MYD88, MYH1, MYH13, MYL1, MYO6, NAB1, NDUFA5, NEGR1, NET1, NGB, NID2,
NIPSNAP2, NKX2-5, NOP10, NOPCHAP1, NPDC1, NPM1, NPTX2, NR6A1, NSG1, NT5DC1, NTN4, OAT, OCIAD2, OLIG1, OMP, OR1B1, OR2A14, OR2M3, OR2T1, OR2Y1, OR4C13, OR4K15, OR5C1, OR5K1, OR6C70,
OR7E24, OR9A2, OSGIN2, PAM16, PANX2, PCDHGA8, PCGF3, PCNX4, PCTP, PDPR, PGLYRP4, PHF13, PIAS2, PIGP, PIGR, PIGY, PKD2, PLCG1, PLEK2, POLR1B, POMT1, PPIB, PPIL1, PREX2, PRKACB,
PRKAG2, PRSS35, PRSS3P1, PSAPL1, PTCH1, PTCHD4, PTPRD, QPRT, RAB3GAP2, RAB3IP, RABGAP1L, RBL2, RBM48, RFPL4A, RGS9, RIBC2, RIMS2, RIPK2, RLIG1, RMI1, RNF34, ROBO3, RORB, RPGRIP1L, RPL21,
RPL27A, RPL31, RPN1, RPP25, RPS6KL1, RRP1B, RUNDC1, RYR3, S100A8, SALL3, SATL1, SELENOH, SEMA6A, SENP8, SFI1, SGK2, SGSM1, SH3KBP1, SKA3, SLBP, SLC17A3, SLC17A6, SLC22A25, SLC25A13, SLC25A21,
SLC25A53, SLC27A5, SLC2A6, SLC35A3, SLC37A1, SLC66A2, SLITRK4, SNAP29, SNORA74A, SNORD61, SNX11, SOHLH2, SOX21, SP110, SPATA16, SPMAP2, SPRN, SPTLC1, SPZ1, SRD5A2, SSX2IP, ST8SIA2, STAM, STOX2, STXBP4,
SUN1, SUSD6, SYTL4, TAGLN3, TALDO1, TAS2R16, TCEA1, TCF20, TEX26, TFPI, THG1L, THNSL1, TIGD4, TMEM132C, TMEM164, TMEM208, TMEM222, TMEM266, TMEM60, TMOD2, TMPRSS11BNL, TRAT1, TRDMT1, TSPYL5, TTC33,
TTC8, TUSC1, UGT2A3, UGT2B7, UPP1, UTP23, VAMP7, VEZT, VMAC, VSTM4, VTI1B, WDR3, WDR45, WDTC1, WSCD2, ZBBX, ZC3H11D, ZCCHC12, ZFP64, ZFYVE16, ZNF236, ZNF354B, ZNF613, ZNF729, ZPLD1,
ZXDC

Link: http://www.ncbi.nlm.nih.gov/gene/1482
